GO term: phosphatidylserine catabolic process
Species: Saccharomyces cerevisiae S288C
Database: Gene Ontology annotations
Description: The chemical reactions and pathways resulting in the breakdown of phosphatidylserines, any of a class of glycerophospholipids in which the phosphatidyl group is esterified to the hydroxyl group of L-serine.
Identifier: GO:0006660
Synonyms: phosphatidylserine breakdown; phosphatidylserine catabolism; phosphatidylserine degradation
Parent terms: is a phosphatidylserine metabolic process; is a modified amino acid catabolic process; is a glycerophospholipid catabolic process
Aspect: biological process
Evidence codes: IBA biological aspect of ancestor; IDA direct assay; IMP mutant phenotype

Genes annotated directly (2):
- ATG15 (triglyceride lipase ATG15): involved in, IDA PMID:27543826; IMP PMID:27543826; IBA
- PLB3 (lysophospholipase): involved in, IDA PMID:10497163; IMP PMID:10497163
